PMC5905132 F2
Homo sapiens, Enrichr library PFOCR Pathways 2023

Study: PMC5905132
Set type: genes read from a pathway figure of a published paper
Resource: https://pfocr.wikipathways.org/

Genes (17):
AP2A1, AP2B1, AP2M1, AP2S1, CBL, CLTB, DNM1, PPP2CB, RHO, RHOA, RHOB, RHOC, RHPN1, RHPN2, RTKN, SPRY2, TAX1BP3
